GO term: cellular response to hydroxyurea
Species: Candida tropicalis MYA-3404
Database: Gene Ontology annotations
Description: Any process that results in a change in state or activity of a cell (in terms of movement, secretion, enzyme production, gene expression, etc.) as a result of a hydroxyurea stimulus.
Identifier: GO:0072711
Synonyms: cellular response to HU
Parent terms: is a response to hydroxyurea; is a cellular response to nitrogen compound
Aspect: biological process
Evidence codes: IEA electronic annotation

Genes annotated directly (1):
- NRM1 (Nrm1p): acts upstream of or within, IEA
